MP_ABNORMAL_FOURTH_PHARYNGEAL_ARCH_ARTERY_MORPHOLOGY
Mus musculus, MSigDB 2026.2.Mm, Mammalian Phenotype Ontology

any structural anomaly of the vessels formed within the fourth pair of branchial arches in embryogenesis

Exact source: MP:0006354

Members (15):
Plxnd1 Foxc2 Kat6a Chd7 Foxc1 Edn1 Nrp1 Pax9 Tbx1 Ltbp1 Ripply3 Mrtfb Vegfa Gbx2 Smad7
